Organism: Xenopus laevis
Source: Alliance of Genome Resources disease annotations
Evidence codes: IEA electronic annotation

Associated genes (1):
- c4a.L (complement C4A (Rodgers blood group) L homeolog): implicated via orthology, IEA based on C4A (Hsa)

Disease: complement component 4A deficiency
A complement deficiency that is characterized by recurrent bacterial infections, caused by C4A deficiency.
Identifier: DOID:0060297
Synonyms: C4AD; C4A Deficiency
Parent terms: is a complement deficiency
